Transcription factor: ZNF345 (zinc finger protein 345)
Species: Homo sapiens
Database: ChEA3 tissue library, fibroblast
Content: genes co-expressed with the factor in samples of this tissue

Co-expressed genes (300):
CEACAM22P, SLC30A2, GGT6, RP11-307A17.2, IKZF3, PRRG4, AC156455.2, RSPH10B2, RSPH10B, CYP2B7P, NOS2P3, PTPN7, STMND1, NLRP12, CLEC7A, ZNF169, IYD, TNFSF14, C2orf81, NYAP2, DMBT1L1, TMEM105, MYO1F, CFAP97D1, MDS2,
DNAAF1, SIDT1, ATP1A4, HSPE1P10, PRSS40A, NR1I3, RP1L1, LPO, AC110926.4, TCF23, RP11-809N15.3, HAMP, CFAP107, TERB1, SLC14A2, VAV1, FCRL2, LILRA6, EYS, FAM221A, TASL, CTB-134H23.3, ABHD1, NOS1, SERPINA10,
WBP2NL, RP5-1000K24.2, RP11-624J6.2, YWHAQP5, PDE6A, OPRD1, SLC26A8, FUT6, CR1, LRMDA, C4BPB, CA5A, TMEM145, MZB1, KLK10, TSLIG3C, PCDHGA8, PRR19, TNFRSF9, FAM186A, FAM153B, CTC-281F24.3, ATP1B4, AGXT, CFAP221,
SLFN12L, TRPM6, SEC14L4, CD22, RASSF6, DIRAS2, RP13-198D9.4, RP11-551L14.4, ZFP14, SPN, CDH17, MEFV, PRAM1, HYAL4, C1orf167, IL23R, WNT9B, LILRB1, TRPM8, KCNE1, VWA5B1, ADGRG2, CLEC4M, CABP4, KCNC2,
RP11-480I12.9, RP5-961K14.2, ARHGAP15, FAM227A, CSNK1A1, INGX, AL365202.1, DGKB, TMEM266, COL28A1, SH2D6, SPATA6L, TAS2R4, ZNF716, AL353898.1, NCMAP, DUOX1, ANKRD45, LY9, PTCHD1, TMPRSS11BNL, TRIM58, CHP1, FTLP2, AEBP2,
ZC3H12D, RP11-153M7.3, RNF125, CCL22, BNIP3P28, FAM47E, IGHVII-30-43, APOC1P1, AL354828.2, BDH1, CCDC200, TVP23C, TBC1D27P, SACK1F, RP11-74M13.4, FNIP1, TOR1AIP2, ZNF157, CTD-2521M24.4, LDHAL6CP, SFTPB, RCSD1, CAPZA1, MKRN9P, SLIRP-OT1,
RPS6P20, TRA2A, CTCFL, FER1L5, RP11-583F2.1, ZNF785, RP11-124D2.7, MAP4K1, CD300LG, ARHGDIG, AP002962.1, GYG2P1, RP11-231P20.2, ZNF486, AC016712.1, GFI1B, CYP46A1, HRH4, RP11-536C10.3, TRIM73, MYLK3, ACSM2A, SLC36A3, CIROZ, ATP6V0D2,
LYL1, CTTN, FRMPD3, RAP2B, SLC52A1, ZNF843, CD84, RP11-515E23.1, PBOV1, KCNA7, PSPN, ANKLE1, ZNF793, SENP7, ONECUT3, ZDHHC8BP, AKR1B15, SIGLEC10, PLIN5, SLC23A3, ZNF713, RPS6KA5, PLA2G2D, DOCK5, SGSM1,
CTD-2547L16.3, STRC, GP2, IARS2P1, MRLN, FBXW10, ARL11, ZNF665, SLC47A2, VSIG1, BRDT, LINC03042, SH2D3A, N4BP2L2, ESR2, CYP1A2, RP11-749H20.3, GRM7, WDR97, SOX7, TLCD3B, SLC52A3, TRPV3, ZNF396, UGT2A1,
RP11-339B9.1, SYTL1, NUDT19, SLC13A5, ZNF674, PLEKHD1, CYP4F8, SLC47A1, FRRS1L, OR4A14P, KLC3, ZNG1A, HTRA4, ST18, LCN15, PRXL2C, RP11-586D19.1, RP11-466F5.6, CNBD2, RP11-382D8.5, CRTAM, C6orf62, OTUD6A, MIOX, CATSPERG,
KCNK3, CLEC4C, ACTG1P9, CDC20B, FAM9B, KRT42P, ZNF681, AL645728.1, SLC71A3P, GABRG3, CD163, MKRN3, RPS6KL1, C5AR1, LSM12, GLIPR1L2, TMEM191C, TCERG1L, MTCO1P25, RP11-111F16.2, CFAP92, BICC1, RP11-402K9.1, CLNK, MAGEB10,
CARD14, PRR23C, FAM9C, RP11-270M14.1, AC007325.1, TBL1XR1, CAGE1, BCL2L15, CA6, RP11-231P20.6, ZIM3, DMC1, TTYH1, CFAP69, PCDHA4, TMEM78, CTB-159G17.3, GUSBP3, PPP1CB, MRPS17P1, RPL36AP15, PAEP, EIF3EP2, UBE2Q2P2, WDR93
